Organism: Bos taurus
Source: Gene Ontology annotations
Aspect: cellular component
Evidence codes: IBA biological aspect of ancestor; IEA electronic annotation

Genes annotated directly (1):
- PAM16: part of, IBA; IEA

Genes annotated directly: part of, IBA (5):
- GRPEL1 (GrpE like 1, mitochondrial)
- DNAJC19 (DnaJ heat shock protein family (Hsp40) member C19)
- LOC615521 (GrpE-like 2, mitochondrial-like)
- TIMM44 (translocase of inner mitochondrial membrane 44)
- GRPEL2 (GrpE like 2, mitochondrial)

GO term: PAM complex, Tim23 associated import motor
Protein complex located on the matrix side of the mitochondrial inner membrane and associated with the TIM23 mitochondrial import inner membrane translocase complex (GO:0005744); ATPase motor activity to drive import of proteins into the mitochondrial matrix.
Identifier: GO:0001405
Synonyms: mitochondrial import motor; PAM complex; pre-sequence translocase-associated import motor; presequence translocase-associated import motor
Parent terms: is a inner mitochondrial membrane protein complex; part of TIM23 mitochondrial import inner membrane translocase complex; part of mitochondrial matrix
